negative regulation of glycogen biosynthetic process (GO:0045719)
Danio rerio, FishEnrichr library GO Biological Process GeneRIF Predicted zscore

Set type: genes predicted for the term from their co-expression with genes already linked to it

Genes (64):
- rac3b (Rac family small GTPase 3b)
- tardbp
- mapk8ip3 (mitogen-activated protein kinase 8 interacting protein 3)
- galr2b (galanin receptor 2b)
- sim1a (SIM bHLH transcription factor 1a)
- snap25a (synaptosome associated protein 25a)
- kif1b (kinesin family member 1B)
- plxna3 (plexin A3)
- mib1 (MIB E3 ubiquitin protein ligase 1)
- slit1a (slit homolog 1a (Drosophila))
- celf2 (cugbp, Elav-like family member 2)
- irx3b (iroquois homeobox 3b)
- cdk5r1b (cyclin dependent kinase 5, regulatory subunit 1b (p35))
- gpr151 (G protein-coupled receptor 151)
- ntrk3a (neurotrophic tyrosine kinase, receptor, type 3a)
- synj1 (synaptojanin 1)
- asic1a (acid sensing ion channel subunit 1a)
- islr2 (immunoglobulin superfamily containing leucine rich repeat 2)
- ldb2a (LIM domain binding 2a)
- elavl4 (ELAV like RNA binding protein 4)
- nrxn2a (neurexin 2a)
- slit2 (slit homolog 2 (Drosophila))
- il7r (interleukin 7 receptor)
- atp6v1b2b (ATPase H+ transporting V1 subunit B2b)
- kif5aa (kinesin family member 5A, a)
- appb (amyloid beta precursor protein b)
- maptb (microtubule-associated protein tau b)
- eml1 (EMAP like 1)
- fat3a (FAT atypical cadherin 3a)
- znf219 (zinc finger protein 219)
- fscn1a (fascin actin-bundling protein 1a)
- zic4 (zic family member 4)
- cntn1b (contactin 1b)
- lhx9 (LIM homeobox 9)
- ewsr1a (EWS RNA binding protein 1a)
- wnt3a (wingless-type MMTV integration site family, member 3A)
- cntn2 (contactin 2)
- zic2a (zic family member 2 (odd-paired homolog, Drosophila), a)
- pax3b (paired box 3b)
- igf2bp1 (insulin like growth factor 2 mRNA binding protein 1)
- mycbp2 (MYC binding protein 2)
- spred2b (sprouty related EVH1 domain containing 2b)
- lurap1 (leucine rich adaptor protein 1)
- pcdh15a (protocadherin-related 15a)
- msi2b (musashi RNA-binding protein 2b)
- zmiz2 (zinc finger, MIZ-type containing 2)
- arnt2 (aryl hydrocarbon receptor nuclear translocator 2)
- tgfbi (transforming growth factor, beta-induced)
- zic3 (zic family member 3 heterotaxy 1 (odd-paired homolog, Drosophila))
- tbx16l (T-box transcription factor 16, like)
- fez1 (fasciculation and elongation protein zeta 1 (zygin I))
- top2b (DNA topoisomerase II beta)
- ndrg4 (NDRG family member 4)
- clstn1 (calsyntenin 1)
- tcf7l2 (transcription factor 7 like 2)
- sptan1 (spectrin alpha, non-erythrocytic 1)
- appa (amyloid beta precursor protein a)
- stmn4 (stathmin-like 4)
- dner (delta/notch like EGF repeat containing)
- dmxl2 (Dmx like 2)
- nsfa (N-ethylmaleimide-sensitive factor a)
- pcdh19 (protocadherin 19)
- scn8aa (sodium channel, voltage gated, type VIII, alpha subunit a)
- kidins220b (kinase D interacting substrate 220b)
